Organism: Homo sapiens
Source: Harmonizome dataset DisGeNET Gene-Disease Associations
Set type: disease
Association: gene-disease associations curated from genetic association studies
Measurement: genetic association by data aggregation from genome-wide association and other genetic association studies

Genes (51):
ESR1 AGR3 CEACAM7 CDKN2A ZNF281 SREBF1 CD44 PIK3CA NCOA3 BRCA1 IL22 RMI1 CEACAM3 BRAF KRAS CLU PCNA MCM3 CHI3L1 ARHGAP24 ZNF143 DSC3 LHCGR LGMN PSG2
BECN1 PIK3CD MUC16 PIK3CB ERBB2 IL21 MLLT11 PI3 IL17A ERBB3 CEACAM5 SPP1 TP53 BCL2 TIMP1 PHB1 BRCA2 PIK3CG DNMT1 KDM2A CRP CPE HRAS TP73 IMP3
AR

Gene list: Borderline Ovarian Tumour
Link: https://www.disgenet.org/browser/0/1/0/C0862506
